# lateral inhibition (GO:0046331)

Organism: Drosophila melanogaster
Source: FlyEnrichr library GO Biological Process GeneRIF Predicted zscore
Set type: genes predicted for the term from their co-expression with genes already linked to it

Genes (55):
- egg (eggless)
- Cbp80 (cap binding protein 80)
- Dcp-1 (Death caspase-1)
- drl (derailed)
- XNP (XNP)
- fz (frizzled)
- exd (extradenticle)
- pon (partner of numb)
- fz2 (frizzled 2)
- wls (wntless)
- Inx3 (Innexin 3)
- ec (echinus)
- jing (jing)
- S (Star)
- Su(var)3-9 (Suppressor of variegation 3-9)
- Ino80 (INO80 complex subunit)
- tgo (tango)
- glo (glorund)
- pzg (putzig)
- robo2 (roundabout 2)
- trn (tartan)
- pnut (peanut)
- N (Notch)
- Inx2 (Innexin 2)
- pod1 (pod1 coronin)
- alpha-Cat (alpha Catenin)
- Dlish (Dachs ligand with SH3s)
- Cep135 (Centrosomal protein 135kDa)
- CtBP (C-terminal Binding Protein)
- ed (echinoid)
- gro (groucho)
- Doc2 (Dorsocross2)
- Wnt5 (Wnt oncogene analog 5)
- PlexB (Plexin B)
- snRNP-U1-70K (small ribonucleoprotein particle U1 subunit 70K)
- Spt6 (Spt6)
- rump (rumpelstiltskin)
- noc (no ocelli)
- pbl (pebble)
- fj (four-jointed)
- Chro (Chromator)
- smo (smoothened)
- MED24 (Mediator complex subunit 24)
- ogre (optic ganglion reduced)
- wg (wingless)
- ci (cubitus interruptus)
- Acn (Acinus)
- Tollo (tollo)
- ptc (patched)
- shg (shotgun)
- Lac (Lachesin)
- Psi (P-element somatic inhibitor)
- HnRNP-K (Heterogeneous nuclear ribonucleoprotein K)
- nkd (naked cuticle)
- Utx (Utx histone demethylase)
